regulation of synaptic activity
Rattus norvegicus, Gene Ontology annotations

Any process that modulates the frequency, rate or extent of synaptic activity, the controlled release of neurotransmitters into the synaptic cleft and their subsequent detection by a postsynaptic cell.

Identifier: GO:0060025
Parent terms: is a modulation of chemical synaptic transmission; part of regulation of synapse structure or activity
Aspect: biological process
Evidence codes: IMP mutant phenotype; ISO sequence orthology; ISS sequence or structural similarity

Genes annotated directly (4):
- Agrn (agrin): acts upstream of or within, ISO
- Mef2c (myocyte enhancer factor 2C): involved in, ISS; ISO
- Stx1b (syntaxin 1B): involved in, ISS
- Sybu (syntabulin): involved in, IMP PMID:19828815
